# Dyslipidemias

Organism: Homo sapiens
Source: DisGeNET, all sources
Class: Disease or Syndrome

Score 0.3 or more (24):
- APOB (apolipoprotein B)
- APOE (apolipoprotein E)
- CETP (cholesteryl ester transfer protein)
- LDLR (low density lipoprotein receptor)
- LPL (lipoprotein lipase)
- PPARA (peroxisome proliferator activated receptor alpha)
- PPARG (peroxisome proliferator activated receptor gamma)
- ANGPTL4 (angiopoietin like 4)
- LEPR (leptin receptor)
- KLF14 (KLF transcription factor 14)
- BCL3 (BCL3 transcription coactivator)
- HP (haptoglobin)
- PLTP (phospholipid transfer protein)
- NECTIN2 (nectin cell adhesion molecule 2)
- TOMM40 (translocase of outer mitochondrial membrane 40)
- AHR (aryl hydrocarbon receptor)
- ATP7B (ATPase copper transporting beta)
- NR5A2 (nuclear receptor subfamily 5 group A member 2)
- DNAH11 (dynein axonemal heavy chain 11)
- PEX11A (peroxisomal biogenesis factor 11 alpha)
- VNN1 (vanin 1)
- MACO1 (macoilin 1)
- ABCG5 (ATP binding cassette subfamily G member 5)
- NEIL1 (nei like DNA glycosylase 1)

Score 0.1 to 0.3 (14):
- TLR2 (toll like receptor 2)
- APOA1 (apolipoprotein A1)
- APOC3 (apolipoprotein C3)
- CRP (C-reactive protein)
- FABP2 (fatty acid binding protein 2)
- GCG (glucagon)
- IL6 (interleukin 6)
- LEP (leptin)
- LPA (lipoprotein(a))
- MTTP (microsomal triglyceride transfer protein)
- TNF (tumor necrosis factor)
- ADIPOQ (adiponectin, C1Q and collagen domain containing)
- APOA5 (apolipoprotein A5)
- PCSK9 (proprotein convertase subtilisin/kexin type 9)

Score below 0.1, mostly text-mined (433):
ACE, GCKR, LMNA, SERPINE1, ABCA1, CD36, MTHFR, SCD, ANGPTL3, ANGPTL8, ADRB3, IL10, IRS1, LIPA, RBP4, TLR4, EHMT1, ALB, CNR1, DPP4, GLP1R, NOS3, PPARD, TCF7L2, USF1,
FGF21, RETN, ACLY, CAV1, GCK, GH1, GPT, NR3C1, LIPC, LIPE, PTPN1, REN, CNBP, XPR1, CLOCK, COG2, MYLIP, ENHO, ZGLP1, ADRB2, AGT, ALPP, APOC2, AR, ATHS,
SCARB1, CPB2, ESR1, FABP4, MTOR, GOT2, HMGCR, IFNG, IL1B, FADS1, PON1, RARRES2, SORT1, SLPI, SREBF1, HNF1A, VCAM1, SOCS3, NR1H3, CCL27, ATRNL1, SLC17A5, PDLIM3, NAT10, APOM,
ASRGL1, DGAT2, MIR122, ACACA, ADA, PLIN2, AGTR1, AHSG, AKT2, ALDH2, APOA2, CDKN2A, CST3, CYP7A1, EPO, ESR2, FOXC2, FOXO1, FLNA, FSHMD1A, GCGR, GGT1, HGF, HNF4A, IL6R,
IL17A, IL18, KRT16, LCAT, LRP5, LTA, MC4R, MTRR, MUSK, NPY, NPY5R, TNFRSF11B, PCSK1, ENPP1, ABCB1, PIK3R1, PKD1, PLG, POMC, PTGDS, RAPSN, BRD2, RXRA, ATXN2, CCL2,
CXCL12, ST3GAL4, SOD1, SOD2, TGFB1, TP53, TPD52, VDR, SOAT2, NR1I2, SLCO1B1, TXNIP, BTN2A1, SIRT1, HPGDS, NPC1L1, MLXIPL, INSIG2, RCBTB1, CHDH, STAP2, PNPLA2, ACE2, FTO, FLAD1,
BUD13, GPR119, GOLGA6A, LINC01194, GGTLC5P, GGTLC3, GGT2P, GGTLC4P, ACP1, AKT1, ANPEP, ANXA1, ANXA6, APOA4, ABCC6, ARNT, ARSA, BAAT, BAD, CCND1, BCL2A1, BDNF, BGN, C3, CAD,
CALCR, CAMP, CAV3, CHI3L1, CCR5, COL4A1, COX8A, CPT1A, CPT2, CR1, CRABP2, CTSD, CTSG, CYBB, CYP2B6, CYP2B7P, CYP2J2, CYP11B2, DAG1, DBP, DECR1, EDN1, F2, FAAH, FABP1,
PTK2B, FASN, FBN2, FLT1, FMO3, G6PC1, GALNT2, GATA3, GLRX, GNB3, GPX1, GRN, GSK3B, HADHA, HLA-A, HMGB1, HMOX1, FOXA2, HSD11B1, HSPG2, HTR2C, ID2, IDH2, IFNA1, IFNA13,
IGFALS, IL1A, IL4, CXCL8, INS, INPPL1, INSR, JAK2, KCNH1, LCN2, LECT2, LGALS1, LOX, LRP2, LTBR, LTF, SMAD2, DNAJB9, MKI67, NR3C2, MME, MMP3, MMP9, MPO, MSRA,
MT1B, MTR, MVK, MYD88, MYLK, NBN, NDUFS4, NF2, GNE, CCN3, NRF1, NUCB2, OLR1, PAEP, PAPPA, PAX5, SERPINA5, PCOS1, PDC, ENPP2, PECAM1, PLAT, PLCG2, PODXL, PPIA,
PREP, PRKAA1, PRKAA2, PRKAB1, MAPK7, MAP2K1, PTGS2, PTX3, RENBP, ROCK1, RORA, ACSM3, MSMO1, SCP2, SDC1, SHBG, SHC1, SLC2A4, SLC5A2, SLC15A1, SPARC, SPP1, SRI, ADAM17, TGFBR2,
THBS1, TIMP4, TNNT1, TRPC5, TRPS1, UCP3, VEGFA, XBP1, XDH, ZNF202, PLA2G7, MKKS, NCOA3, PIAS1, KCNK5, DGAT1, MBTPS1, APLN, SGPL1, ZPR1, SELENBP1, KL, LIPG, FADS2, ROCK2,
TBPL1, RAPGEF5, PIEZO1, BMS1, OSBPL2, MAFB, RBM8A, NR1H4, ABCB6, DNM1L, PRG4, ANGPTL7, TRIB1, FSTL3, NCOA2, SLC17A3, SLC27A5, RIPK3, WDHD1, MGLL, MRAS, SCAP, FAIM2, SMG1, SARM1,
TBC1D9, GGA3, MPRIP, PASK, SIK3, SIRT3, LDLRAP1, PTPN22, BSCL2, NOX1, NAAA, IL37, GPR162, FLVCR1, KLF15, REPIN1, UBIAD1, NOX4, ABHD5, IPO11, DCDC2, SCLY, SIRT6, IL23A, WWOX,
TM6SF2, BCO1, TREM1, CCHCR1, DYM, TMEM132A, ACOT13, TMEM126B, SULF2, CHPT1, MIB1, UBL5, CIDEC, NOD2, CHPF, RHBDF2, OGFOD3, HDAC11, LPAL2, AOPEP, UBASH3B, SIGLEC12, TRIM47, TIMD4, GGTLC1,
OSBPL10, SLCO6A1, NRG4, AWAT1, SLC30A8, SPRED2, ZBTB7C, IFNL3, OR10A4, HCAR2, HSD17B13, IRF2BP2, GSTK1, MIA3, SERPINA13P, C1QL3, MIR130A, MIR146A, MIR148A, MIR195, MIR22, MIR27B, MIR33A, MIR34A, MIR96,
MIR518C, MIR509-1, CDKN2B-AS1, ALL2, MIR3659, LOC102723407, LOC102724197, RN7SL263P

UMLS: C0242339
